Factor: IRF4 (interferon regulatory factor 4) (part 2 of 7)
Species: Homo sapiens
Database: GTRD 20.06
Method: at least one ChIP-seq meta-cluster of the factor in the promoter, -1000 to +100 bp from the transcription start site

Bound genes, continued:
C22orf46P, C2CD2, C2CD2L, C2CD3, C2CD4A, C2CD5, C2orf15, C2orf42, C2orf68, C2orf69, C2orf76, C2orf92, C3, C3AR1, C3orf18, C3orf36, C3orf38, C3orf49, C3orf62, C3orf70, C3orf80, C3orf86P, C4orf33, C4orf36, C4orf46,
C4orf54, C5AR1, C5AR2, C5orf15, C5orf22, C5orf24, C5orf34, C5orf47, C5orf52, C5orf63, C6orf120, C6orf136, C6orf141, C6orf47, C6orf52, C6orf62, C6orf89, C7orf25, C7orf57, C7orf78, C8G, C8orf33, C8orf34-AS1, C8orf44, C8orf48,
C8orf58, C8orf76, C8orf82, C8orf88, C9, C9orf163, C9orf40, C9orf43, C9orf72, C9orf78, C9orf85, CA10, CA11, CA13, CA2, CA5BP1, CA8, CAAP1, CAB39, CAB39L, CABIN1, CABLES1, CABLES2, CABP1, CABP1-DT,
CACHD1, CACNA1A, CACNA1D, CACNA1E, CACNA2D1, CACNA2D1-AS1, CACNA2D3, CACNA2D4, CACNB1, CACNB2, CACNB3, CACNB4, CACNG2, CACTIN, CACUL1, CACYBP, CAD, CADM1, CADM2, CADPS, CADPS2, CAGE1, CALB2, CALCB, CALCOCO1,
CALCOCO2, CALCR, CALCRL, CALD1, CALHM1, CALHM2, CALHM5, CALHM6, CALM1, CALM2, CALM3, CALR, CALR3, CALY, CAMK1, CAMK1D, CAMK2B, CAMK2D, CAMK2G, CAMK4, CAMKK1, CAMKK2, CAMKMT, CAMLG, CAMP,
CAMSAP1, CAMSAP2, CAMSAP3, CAMTA1, CAMTA2, CAND1, CAND2, CANT1, CANX, CAP1, CAP1P2, CAPG, CAPN1, CAPN1-AS1, CAPN10, CAPN12, CAPN14, CAPN15, CAPN2, CAPN5, CAPN6, CAPN7, CAPNS1, CAPRIN1, CAPRIN2,
CAPS2, CAPZA1, CAPZB, CARD11, CARD16, CARD19, CARD8, CARD8-AS1, CARF, CARHSP1, CARHSP1-DT, CARM1, CARMIL1, CARMIL2, CARMIL3, CARNMT1, CARS1, CARS2, CASC11, CASC18, CASC2, CASC3, CASD1, CASKIN2, CASP1,
CASP10, CASP1P2, CASP2, CASP3, CASP4, CASP4LP, CASP6, CASP7, CASP8, CASP8AP2, CASP9, CASS4, CAST, CASTOR1, CASTOR3P, CASZ1, CAT, CATIP, CATIP-AS1, CATSPER2P1, CATSPERD, CATSPERE, CATSPERG, CATSPERH, CAV1,
CAV2, CAV2-DT, CAVIN3, CBFA2T2, CBFA2T3, CBFB, CBL, CBLB, CBLIF, CBLL1, CBLL1-AS1, CBLN1, CBLN2, CBLN3, CBR1, CBR3, CBR3-AS1, CBR4, CBX1, CBX2, CBX3, CBX3P2, CBX4, CBX5, CBX6,
CBX7, CBX8, CBY1, CC2D1A, CC2D2A, CC2D2B, CCAR1, CCAR2, CCBE1, CCDC102A, CCDC102B, CCDC106, CCDC107, CCDC110, CCDC112, CCDC117, CCDC12, CCDC120, CCDC121, CCDC122, CCDC124, CCDC125, CCDC126, CCDC127, CCDC13,
CCDC134, CCDC136, CCDC137, CCDC138, CCDC14, CCDC140, CCDC141, CCDC142, CCDC144A, CCDC144CP, CCDC146, CCDC148, CCDC149, CCDC15, CCDC150, CCDC157, CCDC159, CCDC160, CCDC163, CCDC167, CCDC169, CCDC169-SOHLH2, CCDC171, CCDC174, CCDC175,
CCDC177, CCDC18, CCDC180, CCDC181, CCDC187, CCDC191, CCDC192, CCDC194, CCDC195, CCDC196, CCDC198, CCDC22, CCDC24, CCDC25, CCDC27, CCDC28A, CCDC28A-AS1, CCDC28B, CCDC3, CCDC32, CCDC34, CCDC38, CCDC39-AS1, CCDC42, CCDC43,
CCDC47, CCDC50, CCDC51, CCDC57, CCDC59, CCDC6, CCDC61, CCDC66, CCDC69, CCDC7, CCDC70, CCDC71, CCDC71L, CCDC77, CCDC78, CCDC82, CCDC83, CCDC85A, CCDC85B, CCDC85C, CCDC86, CCDC87, CCDC88A, CCDC88B, CCDC88C,
CCDC88C-DT, CCDC9, CCDC90B, CCDC91, CCDC92, CCDC92B, CCDC93, CCDC97, CCDC9B, CCHCR1, CCKBR, CCL1, CCL15, CCL17, CCL18, CCL2, CCL22, CCL25, CCL27, CCL28, CCL3, CCL3-AS1, CCL3L3, CCL4, CCL4L2,
CCL5, CCL8, CCM2, CCM2L, CCN2, CCNA1, CCNA2, CCNB1, CCNB1IP1, CCNB2, CCNB3, CCNC, CCND1, CCND2, CCND3, CCNDBP1, CCNE1, CCNE2, CCNF, CCNG1, CCNG2, CCNH, CCNI, CCNI2, CCNJ,
CCNJL, CCNK, CCNL1, CCNL2, CCNO, CCNO-DT, CCNP, CCNT1, CCNT2, CCNY, CCP110, CCPG1, CCR1, CCR10, CCR2, CCR3, CCR5, CCR5AS, CCR7, CCRL2, CCS, CCSAP, CCSER1, CCSER2, CCT2,
CCT3, CCT4, CCT5, CCT6A, CCT6B, CCT6P1, CCT7, CCT8, CCT8L2, CCZ1, CCZ1B, CCZ1P1, CD101, CD101-AS1, CD109, CD109-AS1, CD151, CD160, CD163L1, CD164, CD19, CD1D, CD2, CD200, CD22,
CD226, CD24, CD244, CD247, CD248, CD27, CD27-AS1, CD274, CD276, CD28, CD2AP, CD2BP2, CD300A, CD300LD, CD300LG, CD320, CD34, CD36, CD37, CD38, CD3E, CD4, CD40, CD44, CD44-DT,
CD46, CD47, CD48, CD52, CD53, CD55, CD58, CD59, CD6, CD63, CD63-AS1, CD68, CD69, CD70, CD72, CD74, CD79A, CD79B, CD80, CD81, CD81-AS1, CD82, CD83, CD84, CD86,
CD8A, CD93, CD96, CD99, CD99L2, CD99P1, CDADC1, CDAN1, CDC123, CDC14A, CDC14B, CDC16, CDC20, CDC20-DT, CDC20B, CDC23, CDC25A, CDC25B, CDC25C, CDC26, CDC27, CDC37, CDC37L1, CDC37L1-DT, CDC40,
CDC42, CDC42BPA, CDC42BPB, CDC42BPG, CDC42EP2, CDC42EP3, CDC42EP4, CDC42SE1, CDC42SE2, CDC45, CDC50A, CDC5L, CDC6, CDC7, CDC73, CDCA2, CDCA3, CDCA3P1, CDCA4, CDCA5, CDCA7, CDCA7L, CDCA8, CDCP1, CDH1,
CDH12, CDH13-AS2, CDH17, CDH18-AS1, CDH23, CDH24, CDHR1, CDHR2, CDHR3, CDIN1, CDIP1, CDIPT, CDIPTOSP, CDK1, CDK10, CDK11A, CDK11B, CDK12, CDK13, CDK14, CDK16, CDK17, CDK18, CDK19, CDK2,
CDK20, CDK2AP1, CDK2AP2, CDK3, CDK4, CDK5, CDK5R1, CDK5R2, CDK5RAP1, CDK5RAP2, CDK5RAP3, CDK6, CDK6-AS1, CDK7, CDK8, CDK9, CDKAL1, CDKL1, CDKL2, CDKL3, CDKL4, CDKN1A, CDKN1B, CDKN1C, CDKN2A,
CDKN2AIP, CDKN2B, CDKN2B-AS1, CDKN2C, CDKN3, CDNF, CDON, CDPF1, CDR2, CDR2-DT, CDR2L, CDRT15P3, CDS1, CDS2, CDT1, CDV3, CDYL, CDYL-AS1, CEACAM1, CEACAM19, CEACAM21, CEACAM7, CEBPA, CEBPA-DT, CEBPB-AS1,
CEBPD, CEBPG, CEBPZ, CEBPZOS, CELA2A, CELF1, CELF2, CELF2-AS2, CELF3, CELF5, CELF6, CELSR2, CELSR3, CEMIP, CEMIP2, CEMP1, CENATAC, CEND1, CENPA, CENPB, CENPBD1P, CENPC, CENPE, CENPF, CENPH,
CENPI, CENPK, CENPL, CENPM, CENPN, CENPO, CENPP, CENPQ, CENPS, CENPS-CORT, CENPT, CENPU, CENPW, CENPX, CEP104, CEP112, CEP120, CEP126, CEP128, CEP131, CEP135, CEP15, CEP152, CEP162, CEP164,
CEP170, CEP19, CEP192, CEP20, CEP250, CEP290, CEP295, CEP350, CEP41, CEP43, CEP44, CEP55, CEP57, CEP57L1, CEP63, CEP68, CEP70, CEP72, CEP76, CEP78, CEP83, CEP83-DT, CEP85, CEP85L, CEP89,
CEP95, CEP97, CEPT1, CERCAM, CERK, CERKL, CERS2, CERS4, CERS5, CERS6, CERT1, CES1, CES2, CES3, CES5A, CETN2, CETN3, CETN3-AS1, CFAP100, CFAP107, CFAP119, CFAP126, CFAP157, CFAP161, CFAP184,
CFAP20, CFAP206, CFAP20DC, CFAP20DC-AS1, CFAP210, CFAP221, CFAP251, CFAP263, CFAP276, CFAP298, CFAP298-TCP10L, CFAP299, CFAP300, CFAP36, CFAP410, CFAP418, CFAP43, CFAP46, CFAP52, CFAP53, CFAP54, CFAP57, CFAP58, CFAP58-DT, CFAP61,
CFAP65, CFAP68, CFAP69, CFAP69P1, CFAP70, CFAP73, CFAP74, CFAP77, CFAP90, CFAP91, CFAP92, CFAP95-DT, CFAP96, CFAP97, CFAP99, CFB, CFDP1, CFHR4, CFL1, CFL1P1, CFL2, CFLAR, CFLAR-AS1, CFP, CFTR-AS1,
CFTR-AS2, CGAS, CGB1, CGB2, CGGBP1, CGN, CGRRF1, CH25H, CHAC1, CHAC2, CHAF1A, CHAF1B, CHAMP1, CHCHD1, CHCHD10, CHCHD2, CHCHD3, CHCHD4, CHCHD5, CHCHD6, CHCHD7, CHCT1, CHD1, CHD1L, CHD2,
CHD3, CHD4, CHD6, CHD7, CHD8, CHD9, CHD9NB, CHDH, CHEK1, CHEK2, CHERP, CHFR, CHGB, CHI3L1, CHI3L2, CHIC1, CHIC2, CHID1, CHILL1, CHIT1, CHKA, CHKB, CHKB-CPT1B, CHKB-DT, CHLSN,
CHM, CHML, CHMP1A, CHMP1B, CHMP2A, CHMP2B, CHMP3, CHMP4A, CHMP4B, CHMP4C, CHMP5, CHMP6, CHMP7, CHN1, CHN2, CHORDC1, CHP1, CHPF, CHPF2, CHPT1, CHRAC1, CHRM3, CHRM3-AS2, CHRNA1, CHRNA5,
CHRNA6, CHRNA7, CHRNB1, CHRNB2, CHRNB4, CHRNE, CHROMR, CHST10, CHST11, CHST12, CHST14, CHST15, CHST2, CHST7, CHSY1, CHSY3, CHTF18, CHTF8, CHUK, CHURC1, CHURC1-FNTB, CIAO1, CIAO2A, CIAO2B, CIAO3,
CIAPIN1, CIART, CIB1, CIB2, CIB4, CIBAR1, CIBAR1-DT, CIC, CIDEB, CIDECP1, CIITA, CILK1, CIMAP1B, CIMAP1C, CIMAP3, CIMIP5, CIMIP6, CINP, CIPC, CIRBP, CIROZ, CIRSR, CISD1, CISD2, CISD3,
CISH, CISTR, CIT, CITED1, CITED2, CITED4, CIZ1, CKAP2, CKAP2L, CKAP4, CKAP5, CKB, CKLF, CKLF-CMTM1, CKMT2-AS1, CKS1B, CKS2, CLASP1, CLASP2, CLASRP, CLBA1, CLCC1, CLCF1, CLCN2, CLCN3,
CLCN5, CLCN6, CLCN7, CLDN1, CLDN10, CLDN12, CLDN14, CLDN14-AS1, CLDN16, CLDN23, CLDN5, CLDN6, CLDN7, CLDND1, CLDND1-AS1, CLDND2, CLEC12B, CLEC16A, CLEC17A, CLEC2B, CLEC2D, CLEC4E, CLEC4OP, CLEC7A, CLECL1P,
CLGN, CLHC1, CLIC1, CLIC2, CLIC4, CLIC5, CLINT1, CLIP1, CLIP2, CLIP4, CLK1, CLK3, CLK4, CLLU1, CLMP, CLN3, CLN5, CLN6, CLN8, CLN8-AS1, CLNK, CLNS1A, CLOCK, CLP1, CLPB,
CLPP, CLPSL1, CLPTM1, CLPTM1L, CLPX, CLSPN, CLSTN1, CLSTN2, CLSTN3, CLTA, CLTB, CLTC, CLTCL1, CLU, CLUH, CLUHP3, CLUL1, CLVS1, CLYBL, CMA1, CMAHP, CMAS, CMBL, CMC1, CMC2,
CMC4, CMKLR1, CMKLR2, CMPK1, CMPK2, CMTM3, CMTM8, CMTR1, CMTR2, CNBD2, CNBP, CNDP2, CNEP1R1, CNIH1, CNIH2, CNIH3, CNIH3-AS2, CNIH4, CNKSR1, CNKSR2, CNKSR3, CNN2, CNNM2, CNNM3, CNNM4,
CNOT1, CNOT10, CNOT11, CNOT12, CNOT2, CNOT3, CNOT4, CNOT6, CNOT6L, CNOT7, CNOT8, CNOT9, CNP, CNPPD1, CNPY1, CNPY2, CNPY3, CNPY4, CNR1, CNR2, CNST, CNTD1, CNTN2, CNTN3, CNTN4,
CNTN5, CNTNAP1, CNTNAP2, CNTNAP5, CNTNAP5-DT, CNTRL, CNTROB, COA1, COA3, COA4, COA5, COA6, COA6-AS1, COA7, COA8, COASY, COBLL1, COCH, COG1, COG2, COG3, COG4, COG5, COG7, COG8,
COIL, COL11A1, COL12A1, COL13A1, COL16A1, COL17A1, COL19A1, COL1A1, COL20A1, COL22A1, COL24A1, COL25A1, COL25A1-DT, COL26A1, COL27A1, COL4A1, COL4A2-AS2, COL4A3, COL4A4, COL6A1, COL6A3, COL6A4P1, COL8A2, COL9A2, COLCA1,
COLGALT1, COLGALT2, COLQ, COMMD1, COMMD10, COMMD2, COMMD3, COMMD3-BMI1, COMMD4, COMMD5, COMMD6, COMMD7, COMMD8, COMMD9, COMT, COMTD1, COP1, COPA, COPB1, COPB2, COPB2-DT, COPE, COPG1, COPG2, COPRS,
COPS2, COPS3, COPS4, COPS5, COPS5P2, COPS6, COPS7A, COPS7B, COPS8, COPS8-DT, COPS9, COPZ1, COPZ2, COQ10A, COQ10B, COQ2, COQ3, COQ4, COQ5, COQ6, COQ7, COQ7-DT, COQ8A, COQ8B, COQ9,
CORIN-AS1, CORO1A, CORO1B, CORO1C, CORO2A, CORO2B, CORO6, CORO7, CORO7-PAM16, COSMOC, COTL1, COX10, COX10-DT, COX11, COX14, COX15, COX16, COX17, COX18, COX19, COX20, COX4I1, COX4I2, COX5A, COX5B,
COX6A1, COX6B1, COX6C, COX6CP7, COX7A2, COX7A2L, COX7B, COX7C, COX7CP3, COX8A, COXFA4, COXFA4L2, COXFA4L3, COXFA4P4, CPA3, CPAMD8, CPAP, CPB2-AS1, CPD, CPE, CPEB1, CPEB2, CPEB2-DT, CPEB3, CPEB4,
CPED1, CPLANE1, CPLANE2, CPLX1, CPLX2, CPLX3, CPM, CPNE1, CPNE2, CPNE3, CPNE4, CPNE5, CPNE7, CPNE8, CPOX, CPPED1, CPS1, CPSF1, CPSF3, CPSF4, CPSF6, CPSF7, CPT1A, CPT2, CPTP,
CPVL, CR1, CR2, CRABP2, CRACD, CRACDL, CRACR2A, CRACR2B, CRADD, CRAMP1, CRAT, CRB1, CRB3, CRBN, CRCP, CREB1, CREB3, CREB3L1, CREB3L2, CREB3L3, CREB3L4, CREB5, CREBBP, CREBL2, CREBRF,
CREBZF, CREG1, CRELD1, CRELD2, CREM, CRHR1, CRIM1, CRIM1-DT, CRIP1, CRIP3, CRIPT, CRISPLD1, CRK, CRKL, CRLF1, CRLF2, CRLF3, CRLS1, CRMP1, CRNKL1, CROCCP2, CROCCP3, CROT, CRTAM, CRTAP,
CRTC1, CRTC2, CRTC3, CRTC3-AS1, CRX, CRY1, CRY2, CRYBA2, CRYBB1, CRYBB2P1, CRYBG1, CRYBG2, CRYBG3, CRYGD, CRYGS, CRYL1, CRYM, CRYZ, CRYZL1, CS, CSAD, CSDC2, CSDE1, CSE1L-DT, CSF1,
CSF1R, CSF2, CSF2RA, CSF2RB, CSF2RBP1, CSF3R, CSGALNACT1, CSGALNACT2, CSGALNACT2-DT, CSH2, CSHL1, CSK, CSKMT, CSMD1, CSMD2-AS1, CSMD3, CSNK1A1, CSNK1D, CSNK1E, CSNK1G1, CSNK1G2, CSNK1G3, CSNK2A2, CSNK2B, CSPG4BP,
CSPP1, CSRNP1, CSRNP2, CSRP1, CSRP1-AS1, CSRP2, CST3, CST6, CST7, CST9, CSTB, CSTF1, CSTF2, CSTF2T, CSTF3, CSTF3-DT, CSTPP1, CT45A10, CT62, CT66, CT70, CT75, CTAGE10P, CTB-30L5.1, CTBP1,
CTBP1-DT, CTBP2, CTBS, CTC1, CTCF, CTDNEP1, CTDP1, CTDP1-DT, CTDSP1, CTDSP2, CTDSPL, CTDSPL2, CTF1, CTH, CTHRC1, CTIF, CTLA4, CTNNA1, CTNNA1-AS1, CTNNA2, CTNNA3, CTNNAL1, CTNNB1, CTNNBIP1, CTNNBL1,
CTNND1, CTNND2, CTNS, CTPS1, CTPS2, CTR9, CTRB1, CTSA, CTSB, CTSC, CTSD, CTSH, CTSS, CTSZ, CTTN, CTTNBP2, CTTNBP2NL, CTU1, CTU2, CTXN2, CTXN3, CUBN, CUEDC1, CUEDC2, CUL1,
CUL2, CUL3, CUL4A, CUL4B, CUL5, CUL7, CUL9, CUTA, CUTALP, CUTC, CUX1, CUX2, CUZD1, CWC15, CWC22, CWC25, CWC27, CWF19L1, CWF19L2, CX3CR1, CXADR, CXCL10, CXCL12, CXCL16, CXCL3,
CXCR3, CXCR4, CXCR5, CXCR6, CXorf58, CXXC1, CXXC4, CXXC4-AS1, CXXC5, CXXC5-AS1, CYB561, CYB561A3, CYB561D1, CYB561D2, CYB5A, CYB5B, CYB5D1, CYB5D2, CYB5R1, CYB5R3, CYB5R4, CYB5R5, CYBA, CYBB, CYBC1,
CYC1, CYCS, CYCSP23, CYCSP42, CYCSP52, CYFIP2, CYLD, CYLD-AS1, CYP11A1, CYP19A1, CYP1A1, CYP1B1, CYP1B1-AS1, CYP20A1, CYP26A1, CYP26B1, CYP27A1, CYP27B1, CYP2AB1P, CYP2B6, CYP2E1, CYP2R1, CYP2S1, CYP2T1P, CYP2U1,
CYP39A1, CYP3A7, CYP46A1, CYP4V2, CYP51A1, CYP51A1-AS1, CYP7B1, CYREN, CYRIA, CYRIB, CYS1, CYSLTR1, CYSRT1, CYSTM1, CYTH1, CYTH2, CYTH3, CYTH4, CYTIP, CYTOR, CYYR1-AS1, CZIB, CZIB-DT, D2HGDH, DAAM1,
DAB1, DAB2, DAB2IP, DACT1, DACT3, DAD1, DAG1, DAGLA, DAGLB, DALRD3, DANCR, DAND5, DAO, DAP, DAP-DT, DAP3, DAPK1, DAPK2, DAPK3, DAPP1, DARS1, DARS1-AS1, DARS2, DAXX, DAZAP1,
DAZAP2, DBF4, DBF4B, DBI, DBIL5P, DBN1, DBNDD1, DBNDD2, DBNL, DBP, DBR1, DBT, DCAF1, DCAF11, DCAF12, DCAF13, DCAF15, DCAF16, DCAF17, DCAF4, DCAF5, DCAF6, DCAF7, DCAF8, DCAKD,
DCBLD1, DCBLD2, DCC, DCDC1, DCHS2, DCLK2, DCLK3, DCLRE1A, DCLRE1B, DCLRE1C, DCP1A, DCP1B, DCP2, DCPH1, DCTD, DCTN1, DCTN2, DCTN3, DCTN4, DCTN5, DCTN6, DCTN6-DT, DCTPP1, DCUN1D1, DCUN1D2,
DCUN1D3, DCUN1D4, DCUN1D5, DCXR, DCXR-DT, DDA1, DDAH2, DDB1, DDB2, DDC-AS1, DDHD1, DDHD1-DT, DDHD2, DDI2, DDIAS, DDIT3, DDIT4, DDIT4-AS1, DDN, DDN-AS1, DDO, DDOST, DDR1, DDR2, DDRGK1,
DDX1, DDX10, DDX10P1, DDX11, DDX11-AS1, DDX11L10, DDX11L2, DDX11L5, DDX17, DDX18, DDX19A, DDX19A-DT, DDX19B, DDX20, DDX21, DDX23, DDX24, DDX25, DDX27, DDX31, DDX39A, DDX39B, DDX39B-AS1, DDX3P2, DDX3X,
DDX3Y, DDX4, DDX41, DDX42, DDX46, DDX47, DDX49, DDX5, DDX50, DDX51, DDX52, DDX54, DDX55, DDX56, DDX59, DDX59-AS1, DDX6, DDX60, DDX60L, DEAF1, DECR1, DECR2, DEDD, DEDD2, DEF6,
DEF8, DEFB116, DEFB121, DEFB127, DEGS1, DEK, DELE1, DEMA1, DENND10, DENND11, DENND1A, DENND1B, DENND1C, DENND2A, DENND2B, DENND2C, DENND2D, DENND3, DENND3-AS1, DENND4A, DENND4B, DENND4C, DENND5B, DENND5B-AS1, DENND6A,
DENND6A-DT, DENND6B, DENR, DEPDC1, DEPDC1B, DEPDC4, DEPDC5, DEPDC7, DEPP1, DEPTOR, DERA, DERL1, DERL2, DERL3, DESI1, DESI2, DET1, DEXI, DFFA, DFFB, DGAT1, DGAT2, DGAT2-DT, DGCR10, DGCR2,
DGCR6L, DGCR8, DGKA, DGKD, DGKE, DGKG, DGKH, DGKI, DGKQ, DGKZ, DGLUCY, DGUOK, DHCR24, DHCR7, DHDDS, DHFR, DHFR2, DHH-AS1, DHODH, DHPS, DHRS1, DHRS11, DHRS12, DHRS13, DHRS3,
DHRS4, DHRS4-AS1, DHRS4L2, DHRS7, DHRS7B, DHRS9, DHTKD1, DHX15, DHX16, DHX29, DHX30, DHX32, DHX33, DHX34, DHX35, DHX36, DHX37, DHX38, DHX40, DHX57, DHX58, DHX8, DHX9, DIABLO, DIAPH1,
DIAPH1-AS1, DIAPH2, DIAPH2-AS1, DIAPH3, DICER1, DICER1-AS1, DIDO1, DIMT1, DIMT1P1, DIO1, DIO2, DIP2A, DIP2B, DIP2C, DIPK1A, DIPK2A, DIRAS2, DIRC3, DIS3, DIS3L, DIS3L-AS1, DIS3L2, DISC1, DISP2, DISP3,
DIXDC1, DKC1, DKK1, DKK2, DKKL1, DLAT, DLC1, DLD, DLEC1, DLEU1-AS1, DLEU2, DLG1, DLG1-AS1, DLG2, DLG3, DLG3-AS1, DLG4, DLG5, DLGAP1, DLGAP1-AS6, DLGAP2, DLGAP4, DLGAP4-AS1, DLGAP5, DLL1,
DLL4, DLST, DLX1, DLX2, DLX2-DT, DLX4, DLX6, DMAC1, DMAC2, DMAC2L, DMAP1, DMC1, DMD, DMGDH, DMKN, DMPK, DMRT2, DMRTA1, DMRTA2, DMTF1, DMTF1-AS1, DMTN, DMWD, DMXL1, DMXL2,
DNA2, DNAAF1, DNAAF10, DNAAF11, DNAAF19, DNAAF2, DNAAF3, DNAAF4, DNAAF4-CCPG1, DNAAF5, DNAAF6, DNAAF8, DNAAF9, DNAH1, DNAH10, DNAH11, DNAH12, DNAH14, DNAH17, DNAH6, DNAH7, DNAH8, DNAI1, DNAI3, DNAI4,
DNAI7, DNAJA1, DNAJA2, DNAJA2-DT, DNAJA3, DNAJA4, DNAJA4-DT, DNAJB1, DNAJB11, DNAJB12, DNAJB13, DNAJB14, DNAJB2, DNAJB4, DNAJB5, DNAJB5-DT, DNAJB6, DNAJB9, DNAJC1, DNAJC10, DNAJC11, DNAJC13, DNAJC14, DNAJC16, DNAJC18,
DNAJC19, DNAJC19P4, DNAJC2, DNAJC24, DNAJC25, DNAJC25-GNG10, DNAJC27, DNAJC27-AS1, DNAJC28, DNAJC3, DNAJC3-DT, DNAJC30, DNAJC4, DNAJC5, DNAJC6, DNAJC7, DNAJC8, DNAJC9-AS1, DNAL4, DNASE1, DNASE1L1, DNASE1L3, DNASE2, DNER, DNLZ,
DNM1, DNM1L, DNM1P46, DNM2, DNM3, DNMBP, DNMT1, DNMT3A, DNMT3B, DNPEP, DNPEP-AS1, DNPH1, DNTTIP1, DNTTIP2, DOC2A, DOCK10, DOCK11, DOCK2, DOCK4, DOCK5, DOCK6, DOCK7, DOCK7-DT, DOCK8, DOCK9,
DOHH, DOK1, DOK2, DOK3, DOK5, DOLK, DOLPP1, DONSON, DOP1A, DOP1B, DORIP1, DOT1L, DPAGT1, DPCD, DPEP1, DPF1, DPF2, DPF3, DPH1, DPH2, DPH3, DPH5, DPH5-DT, DPH6, DPH6-DT,
DPH7, DPM1, DPM2, DPM3, DPP10, DPP10-AS1, DPP3, DPP4, DPP6, DPP7, DPP8, DPP9, DPPA3P9, DPY19L1, DPY19L2P1, DPY19L2P2, DPY19L2P3, DPY19L3, DPY19L3-DT, DPY19L4, DPY30, DPYD, DPYSL2, DPYSL3, DPYSL4,
DQX1, DR1, DRAM1, DRAM2, DRAP1, DRC11L, DRC12, DRC2, DRC3, DRC4, DRC7, DRC8, DRC9, DRD1, DRD3, DRG1, DRG2, DROSHA, DSCAML1, DSCC1, DSCR9, DSE, DSEL, DSEL-AS1, DSN1,
DSP, DSP-AS1, DST, DSTN, DSTYK, DTD1, DTD2, DTHD1, DTL, DTNA, DTNA-AS1, DTNB, DTNBP1, DTWD1, DTWD2, DTX1, DTX3, DTX3L, DTX4, DTYMK, DUS1L, DUS2, DUS3L, DUS4L, DUSP1,
DUSP10, DUSP11, DUSP12, DUSP13B, DUSP14, DUSP16, DUSP18, DUSP19, DUSP2, DUSP22, DUSP23, DUSP28, DUSP3, DUSP4, DUSP5, DUSP6, DUSP7, DUSP8, DUT, DUT-AS1, DVL1, DVL2, DVL3, DXO, DYDC1,
DYDC2, DYM, DYNC1I1, DYNC1I2, DYNC1LI1, DYNC1LI2, DYNC1LI2-DT, DYNC2H1, DYNC2I1, DYNC2I2, DYNC2LI1, DYNLL1, DYNLL2, DYNLL2-DT, DYNLRB1, DYNLRB2, DYNLT1, DYNLT2, DYNLT2B, DYNLT3, DYRK1A, DYRK1B, DYRK2, DYRK3, DYRK3-AS1,
DYRK4, DYSF, DZANK1, DZIP1L, E2F2, E2F3, E2F4, E2F5, E2F6, E2F7, E2F8, E4F1, EAF1, EAF2, EAPP, EARS2, EBAG9, EBF1, EBI3, EBLN3P, EBNA1BP2, EBPL, ECD, ECE1, ECE1-AS1,
ECE2, ECH1, ECHDC1, ECHDC2, ECHDC3, ECHS1, ECI1, ECI2, ECI2-DT, ECPAS, ECSIT, ECT2, EDA, EDA2R, EDAR, EDARADD, EDC3, EDC4, EDDM3B, EDEM1, EDEM2, EDEM3, EDF1, EDIL3, EDN1,
EDRF1, EDRF1-DT, EEA1, EED, EEF1A1, EEF1A1P23, EEF1A1P45, EEF1AKMT1, EEF1AKMT2, EEF1AKMT3, EEF1B2, EEF1B2P8, EEF1D, EEF1E1, EEF1G, EEF2, EEF2K, EEF2KMT, EEFSEC, EEIG2, EEPD1, EFCAB10, EFCAB11, EFCAB12, EFCAB13,
EFCAB14, EFCAB14-AS1, EFCAB5, EFCAB6, EFCAB6-DT, EFCAB7, EFEMP2, EFHB, EFHC1, EFHC2, EFHD1, EFHD2, EFL1, EFNA1, EFNA3, EFNA4, EFNA4-EFNA3, EFNA5, EFNB1, EFNB2, EFR3A, EFR3B, EFTUD2, EGF, EGFL7,
EGLN1, EGLN2, EGLN3, EGOT, EGR1, EGR2, EGR3, EGR4, EHBP1, EHBP1-AS1, EHBP1L1, EHD1, EHD2, EHD3, EHD4, EHD4-AS1, EHF, EHHADH, EHMT1, EHMT2, EI24, EID1, EID2, EID2B, EID3,
EIF1, EIF1AD, EIF1AX, EIF1AXP2, EIF1B, EIF2A, EIF2AK1, EIF2AK2, EIF2AK3, EIF2AK3-DT, EIF2AK4, EIF2AP3, EIF2B1, EIF2B2, EIF2B3, EIF2B4, EIF2B5, EIF2D, EIF2S1, EIF2S2, EIF2S3, EIF3A, EIF3B, EIF3D, EIF3E,
EIF3F, EIF3G, EIF3H, EIF3I, EIF3J-DT, EIF3K, EIF3L, EIF3M, EIF4A1, EIF4A2, EIF4A3, EIF4B, EIF4E, EIF4E2, EIF4E3, EIF4EBP1, EIF4EBP2, EIF4EBP3, EIF4ENIF1, EIF4G1, EIF4G2, EIF4G3, EIF4H, EIF5, EIF5A,
EIF5A2, EIF5B, EIF6, EIPR1, ELAC1, ELAC2, ELANE, ELAPOR1, ELAPOR2, ELAVL1, ELAVL3, ELF1, ELF2, ELF3, ELF4, ELFN1-AS1, ELK3, ELK4, ELL, ELL2, ELL3, ELMO1, ELMO2, ELMOD1, ELMOD2,
ELMOD3, ELN, ELOA, ELOA-AS1, ELOB, ELOC, ELOF1, ELOVL1, ELOVL3, ELOVL4, ELOVL5, ELOVL6, ELOVL7, ELP1, ELP2, ELP3, ELP4, ELP5, ELP6, EMB, EMBP1, EMC1, EMC1-AS1, EMC10, EMC2,
EMC3, EMC4, EMC6, EMC7, EMC8, EMC9, EMD, EME1, EME2, EMG1, EMG1-1, EMILIN2, EMILIN3, EML1, EML2, EML2-AS1, EML3, EML4, EML5, EML6, EMP1, EMP2, EMP3, EMSY, EMSY-DT,
EMX1, EMX2, EMX2OS, ENAH, ENC1, ENDOD1, ENDOG, ENDOV, ENGASE, ENHO, ENKD1, ENKUR, ENO1, ENO1-AS1, ENO1P3, ENO2, ENO3, ENO4, ENOPH1, ENOSF1, ENOX1, ENOX2, ENPP1, ENPP2, ENPP3,
ENPP4, ENPP5, ENPP7P8, ENSA, ENSG00000004866, ENSG00000063587, ENSG00000064489, ENSG00000100101, ENSG00000103472, ENSG00000105694, ENSG00000105793, ENSG00000105889, ENSG00000106540, ENSG00000111671, ENSG00000111780, ENSG00000111850, ENSG00000115239, ENSG00000116957, ENSG00000118976, ENSG00000119812, ENSG00000120341, ENSG00000120709, ENSG00000122043, ENSG00000124224, ENSG00000124593,
ENSG00000125695, ENSG00000130703, ENSG00000131982, ENSG00000133961, ENSG00000139323, ENSG00000140650, ENSG00000141858, ENSG00000142539, ENSG00000144455, ENSG00000144785, ENSG00000145075, ENSG00000145391, ENSG00000145979, ENSG00000146147, ENSG00000148362, ENSG00000149557, ENSG00000150526, ENSG00000151067, ENSG00000151327, ENSG00000151611, ENSG00000152926, ENSG00000154874, ENSG00000156273, ENSG00000158169, ENSG00000158747,
ENSG00000159216, ENSG00000159239, ENSG00000159712, ENSG00000162840, ENSG00000163156, ENSG00000163602, ENSG00000164053, ENSG00000166272, ENSG00000166848, ENSG00000167774, ENSG00000167807, ENSG00000168852, ENSG00000169093, ENSG00000170919, ENSG00000171570, ENSG00000171714, ENSG00000172014, ENSG00000173366, ENSG00000174840, ENSG00000175170, ENSG00000175741, ENSG00000175779, ENSG00000176124, ENSG00000176222, ENSG00000176700,
ENSG00000176933, ENSG00000176998, ENSG00000177337, ENSG00000177418, ENSG00000177738, ENSG00000177822, ENSG00000178636, ENSG00000178734, ENSG00000178882, ENSG00000179082, ENSG00000180071, ENSG00000180385, ENSG00000181135, ENSG00000181222, ENSG00000181741, ENSG00000182057, ENSG00000182109, ENSG00000182257, ENSG00000182621, ENSG00000183308, ENSG00000183674, ENSG00000184220, ENSG00000184617, ENSG00000185168, ENSG00000186184,
ENSG00000186301, ENSG00000186369, ENSG00000186448, ENSG00000186854, ENSG00000188002, ENSG00000188086, ENSG00000188185, ENSG00000188223, ENSG00000196085, ENSG00000196096, ENSG00000196266, ENSG00000196295, ENSG00000196605, ENSG00000196741, ENSG00000196826, ENSG00000196951, ENSG00000197099, ENSG00000197182, ENSG00000197536, ENSG00000197912, ENSG00000197943, ENSG00000198106, ENSG00000198923, ENSG00000198948, ENSG00000200084,
ENSG00000200966, ENSG00000201827, ENSG00000202249, ENSG00000202360, ENSG00000203307, ENSG00000203321, ENSG00000203395, ENSG00000203413, ENSG00000203441, ENSG00000203497, ENSG00000203546, ENSG00000203706, ENSG00000203709, ENSG00000203761, ENSG00000203804, ENSG00000204055, ENSG00000204060, ENSG00000204121, ENSG00000204528, ENSG00000204685, ENSG00000204709, ENSG00000204791, ENSG00000204860, ENSG00000205361, ENSG00000205433,
ENSG00000205449, ENSG00000205464, ENSG00000205534, ENSG00000205794, ENSG00000206120, ENSG00000206145, ENSG00000206417, ENSG00000206549, ENSG00000206828, ENSG00000211674, ENSG00000212127, ENSG00000212978, ENSG00000213016, ENSG00000213148, ENSG00000213160, ENSG00000213172, ENSG00000213204, ENSG00000213228, ENSG00000213297, ENSG00000213383, ENSG00000213561, ENSG00000213644, ENSG00000213778, ENSG00000213888, ENSG00000213904,
ENSG00000213999, ENSG00000214035, ENSG00000214041, ENSG00000214106, ENSG00000214145, ENSG00000214189, ENSG00000214195, ENSG00000214264, ENSG00000214283, ENSG00000214347, ENSG00000214369, ENSG00000214439, ENSG00000214533, ENSG00000214559, ENSG00000214593, ENSG00000214646, ENSG00000214659, ENSG00000214772, ENSG00000214796, ENSG00000214900, ENSG00000214999, ENSG00000215067, ENSG00000215110, ENSG00000215154, ENSG00000215158,
ENSG00000215177, ENSG00000215296, ENSG00000215440, ENSG00000215447, ENSG00000215464, ENSG00000215483, ENSG00000215720, ENSG00000215790, ENSG00000215838, ENSG00000215878, ENSG00000216316, ENSG00000216331, ENSG00000216519, ENSG00000216523, ENSG00000216621, ENSG00000216657, ENSG00000216775, ENSG00000217120, ENSG00000217372, ENSG00000217488, ENSG00000217495, ENSG00000217643, ENSG00000217746, ENSG00000217801, ENSG00000217825,
ENSG00000218018, ENSG00000218803, ENSG00000219163, ENSG00000219487, ENSG00000219491, ENSG00000219682, ENSG00000219930, ENSG00000219986, ENSG00000220204, ENSG00000220326, ENSG00000220412, ENSG00000220804, ENSG00000221514, ENSG00000221990, ENSG00000222604, ENSG00000223282, ENSG00000223398, ENSG00000223458, ENSG00000223473, ENSG00000223475, ENSG00000223478, ENSG00000223503, ENSG00000223508, ENSG00000223546, ENSG00000223605,
ENSG00000223612, ENSG00000223635, ENSG00000223653, ENSG00000223724, ENSG00000223725, ENSG00000223734, ENSG00000223745, ENSG00000223768, ENSG00000223791, ENSG00000223797, ENSG00000223799, ENSG00000223804, ENSG00000223935, ENSG00000224032, ENSG00000224043, ENSG00000224063, ENSG00000224069, ENSG00000224078, ENSG00000224086, ENSG00000224157, ENSG00000224220, ENSG00000224311, ENSG00000224321, ENSG00000224358, ENSG00000224366,
ENSG00000224418, ENSG00000224441, ENSG00000224465, ENSG00000224467, ENSG00000224505, ENSG00000224547, ENSG00000224565, ENSG00000224570, ENSG00000224579, ENSG00000224614, ENSG00000224616, ENSG00000224647, ENSG00000224680, ENSG00000224713, ENSG00000224758, ENSG00000224769, ENSG00000224786, ENSG00000224807, ENSG00000224896, ENSG00000224897, ENSG00000224927, ENSG00000225039, ENSG00000225046, ENSG00000225122, ENSG00000225138,
ENSG00000225173, ENSG00000225205, ENSG00000225259, ENSG00000225264, ENSG00000225302, ENSG00000225336, ENSG00000225407, ENSG00000225422, ENSG00000225446, ENSG00000225480, ENSG00000225506, ENSG00000225511, ENSG00000225513, ENSG00000225632, ENSG00000225642, ENSG00000225675, ENSG00000225720, ENSG00000225760, ENSG00000225779, ENSG00000225806, ENSG00000225813, ENSG00000225850, ENSG00000225864, ENSG00000225880, ENSG00000225885,
ENSG00000225914, ENSG00000225964, ENSG00000225969, ENSG00000225975, ENSG00000225978, ENSG00000225979, ENSG00000225981, ENSG00000226005, ENSG00000226025, ENSG00000226048, ENSG00000226054, ENSG00000226074, ENSG00000226200, ENSG00000226212, ENSG00000226233, ENSG00000226239, ENSG00000226314, ENSG00000226386, ENSG00000226419, ENSG00000226420, ENSG00000226435, ENSG00000226440, ENSG00000226441, ENSG00000226445, ENSG00000226465,
ENSG00000226510, ENSG00000226532, ENSG00000226604, ENSG00000226658, ENSG00000226659, ENSG00000226747, ENSG00000226767, ENSG00000226803, ENSG00000226819, ENSG00000226822, ENSG00000226840, ENSG00000226853, ENSG00000226856, ENSG00000226859, ENSG00000226864, ENSG00000226886, ENSG00000226912, ENSG00000226942, ENSG00000226944, ENSG00000226954, ENSG00000226968, ENSG00000227008, ENSG00000227014, ENSG00000227028, ENSG00000227036,
ENSG00000227110, ENSG00000227141, ENSG00000227195, ENSG00000227201, ENSG00000227243, ENSG00000227248, ENSG00000227262, ENSG00000227295, ENSG00000227398, ENSG00000227486, ENSG00000227492, ENSG00000227508, ENSG00000227540, ENSG00000227671, ENSG00000227710, ENSG00000227722, ENSG00000227745, ENSG00000227766, ENSG00000227775, ENSG00000227776, ENSG00000227790, ENSG00000227799, ENSG00000227803, ENSG00000227817, ENSG00000227910,
ENSG00000227925, ENSG00000227934, ENSG00000227946, ENSG00000227959, ENSG00000228007, ENSG00000228015, ENSG00000228043, ENSG00000228144, ENSG00000228158, ENSG00000228175, ENSG00000228201, ENSG00000228236, ENSG00000228242, ENSG00000228262, ENSG00000228265, ENSG00000228274, ENSG00000228275, ENSG00000228288, ENSG00000228293, ENSG00000228322, ENSG00000228323, ENSG00000228327, ENSG00000228340, ENSG00000228348, ENSG00000228350
